microRNA set: nucleoside kinase activity (GO:0019206)
Species: Homo sapiens
Database: miEAA, GO Annotations indirect mature

microRNAs (1):
hsa-miR-335-5p
